# hsa-miR-4671-5p

Organism: Homo sapiens
Source: Harmonizome dataset TargetScan Predicted Nonconserved microRNA Targets
Set type: microRNA
Association: target gene-microRNA associations predicted using nonconserved miRNA seed sequences
Measurement: association by computational motif search

Genes (92):
- DCTN5 (dynactin subunit 5)
- PDE12 (phosphodiesterase 12)
- FGF4 (fibroblast growth factor 4)
- MICAL3 (microtubule associated monooxygenase, calponin and LIM domain containing 3)
- CYP1B1 (cytochrome P450 family 1 subfamily B member 1)
- SPINK5 (serine peptidase inhibitor Kazal type 5)
- PPP6C (protein phosphatase 6 catalytic subunit)
- RETREG3 (reticulophagy regulator family member 3)
- ZMAT4 (zinc finger matrin-type 4)
- KIR3DL1 (killer cell immunoglobulin like receptor, three Ig domains and long cytoplasmic tail 1)
- MTMR2 (myotubularin related protein 2)
- AHI1 (Abelson helper integration site 1)
- TRMT5 (tRNA methyltransferase 5)
- DDB1 (damage specific DNA binding protein 1)
- KLHL2 (kelch like family member 2)
- F11R (F11 receptor)
- RGS5 (regulator of G protein signaling 5)
- FAHD1 (FAH domain containing oxaloacetate decarboxylase 1)
- NOP10 (NOP10 ribonucleoprotein)
- KDSR (3-ketodihydrosphingosine reductase)
- TMSB15A (thymosin beta 15A)
- CAV3 (caveolin 3)
- CEP44 (centrosomal protein 44)
- HNRNPA1 (heterogeneous nuclear ribonucleoprotein A1)
- MACC1 (MET transcriptional regulator MACC1)
- COMMD2 (COMM domain containing 2)
- ZNF784 (zinc finger protein 784)
- RCAN1 (regulator of calcineurin 1)
- DDX52 (DExD-box helicase 52)
- ZNF341 (zinc finger protein 341)
- PXT1 (peroxisomal testis enriched protein 1)
- TRRAP (transformation/transcription domain associated protein)
- PAG1 (phosphoprotein membrane anchor with glycosphingolipid microdomains 1)
- PRRC2C (proline rich coiled-coil 2C)
- TULP4 (TUB like protein 4)
- FRMD4A (FERM domain containing 4A)
- METTL16 (methyltransferase 16, RNA N6-adenosine)
- SPTBN5 (spectrin beta, non-erythrocytic 5)
- IGFBP3 (insulin like growth factor binding protein 3)
- RNLS (renalase, FAD dependent amine oxidase)
- BRINP1 (BMP/retinoic acid inducible neural specific 1)
- RASL12 (RAS like family 12)
- PNMA8A (PNMA family member 8A)
- ITIH2 (inter-alpha-trypsin inhibitor heavy chain 2)
- CLIC6 (CLIC family member 6)
- CSAG3 (CSAG family member 3)
- MTR (5-methyltetrahydrofolate-homocysteine methyltransferase)
- RPAP3 (RNA polymerase II associated protein 3)
- CA12 (carbonic anhydrase 12)
- PDXK (pyridoxal kinase)
- CRX (cone-rod homeobox)
- DTL (denticleless E3 ubiquitin protein ligase adapter)
- COA5 (cytochrome c oxidase assembly factor 5)
- IDH3A (isocitrate dehydrogenase (NAD(+)) 3 catalytic subunit alpha)
- MTRF1L (mitochondrial translation release factor 1 like)
- CSNK1D (casein kinase 1 delta)
- TADA1 (transcriptional adaptor 1)
- ETV6 (ETS variant transcription factor 6)
- CDK5R1 (cyclin dependent kinase 5 regulatory subunit 1)
- SENP6 (SUMO specific peptidase 6)
- BNIP2 (BCL2 interacting protein 2)
- TTC23 (tetratricopeptide repeat domain 23)
- GAL (galanin and GMAP prepropeptide)
- DESI1 (desumoylating isopeptidase 1)
- SFT2D3 (SFT2 domain containing 3)
- CIT (citron rho-interacting serine/threonine kinase)
- RNF213 (ring finger protein 213)
- ACSM5 (acyl-CoA synthetase medium chain family member 5)
- CDC42EP4 (CDC42 effector protein 4)
- DET1 (DET1 partner of COP1 E3 ubiquitin ligase)
- TRAM1L1 (translocation associated membrane protein 1 like 1)
- GPR12 (G protein-coupled receptor 12)
- JMJD6 (jumonji domain containing 6, arginine demethylase and lysine hydroxylase)
- CA2 (carbonic anhydrase 2)
- SDK1 (sidekick cell adhesion molecule 1)
- MAPT (microtubule associated protein tau)
- RIC1 (RIC1 partner of RAB6A GEF complex)
- ANKRD65 (ankyrin repeat domain 65)
- OPRK1 (opioid receptor kappa 1)
- ELOVL4 (ELOVL fatty acid elongase 4)
- PDK1 (pyruvate dehydrogenase kinase 1)
- CCDC122 (coiled-coil domain containing 122)
- GSPT2 (G1 to S phase transition 2)
- PPP1R3D (protein phosphatase 1 regulatory subunit 3D)
- RAD52 (RAD52 DNA repair protein)
- IL33R (interleukin 33 receptor)
- POLR2K (RNA polymerase II, I and III subunit K)
- ETF1 (eukaryotic translation termination factor 1)
- GSK3B (glycogen synthase kinase 3 beta)
- CRACD (capping protein inhibiting regulator of actin dynamics)
- RSAD1 (radical S-adenosyl methionine domain containing 1)
- MYOF (myoferlin)

Link: http://www.targetscan.org/cgi-bin/targetscan/vert_70/targetscan.cgi?mirg=hsa-miR-4671-5p
